Malignant neoplasm of other urinary organs
Homo sapiens, Enrichr library PheWeb 2019

Set type: genes mapped to variants associated with a trait
Resource: http://pheweb.sph.umich.edu/

Genes (23):
- RREB1 (ras responsive element binding protein 1)
- RND3 (Rho family GTPase 3)
- SPATA16 (spermatogenesis associated 16)
- CYLC2 (cylicin 2)
- ERG (ETS transcription factor ERG)
- OLFM3 (olfactomedin 3)
- PDCD5 (programmed cell death 5)
- NAF1 (nuclear assembly factor 1 ribonucleoprotein)
- TBL1X (transducin beta like 1 X-linked)
- GALC (galactosylceramidase)
- UGP2 (UDP-glucose pyrophosphorylase 2)
- SBSPON (somatomedin B and thrombospondin type 1 domain containing)
- VPS54 (VPS54 subunit of GARP complex)
- HLA-DQA1 (major histocompatibility complex, class II, DQ alpha 1)
- OSBPL10 (oxysterol binding protein like 10)
- AK5 (adenylate kinase 5)
- AP001888.1
- FMO3 (flavin containing dimethylaniline monoxygenase 3)
- WDPCP (WD repeat containing planar cell polarity effector)
- TMEM132B (transmembrane protein 132B)
- ENOX1 (ecto-NOX disulfide-thiol exchanger 1)
- LAMC3 (laminin subunit gamma 3)
- OR52M1 (olfactory receptor family 52 subfamily M member 1)
